# Acute Disease

Organism: Homo sapiens
Source: Harmonizome dataset HuGE Navigator Gene-Phenotype Associations
Set type: phenotype
Association: gene-phenotype associations by automated GWAS curation
Measurement: genetic association by text-mining

Genes (326):
ABCB1, ABCG2, ACE, ACKR1, ACTA1, ADH1B, ADH1C, ADIPOQ, ADIPOR1, ADIPOR2, ADRA1A, ADRA2A, ADRA2C, ADRB2, AGT, AGTR1, ALDH2, ALOX15, ALOX5, ALOX5AP, APEX1, APOA5, APOB, APOE, ARHGAP26,
ASXL1, ATM, BCOR, BCORL1, BPI, BRCA1, BRCA2, C4A, C4B, CARD11, CAT, CBL, CCL2, CCL3L1, CCL4L2, CCL5, CCR2, CCR5, CD14, CD28, CD72, CD86, CEBPA, CETP, CFI,
CFTR, CHIT1, CHRM1, CIITA, CNR1, COMT, CRP, CSF3R, CTLA4, CTSC, CX3CR1, CXADR, CXCL12, CXCL8, CXCR1, CXCR2, CYBA, CYP1A1, CYP2C19, CYP2C9, CYP2D6, CYP2E1, CYP3A4, CYP3A5, CYSLTR1,
DAGLB, DCK, DISC1, DNMT3A, DNMT3B, DOK2, DRD2, DRD3, DRP2, EDN1, EGLN1, EPAS1, EPHX1, ERCC1, ERCC2, ERCC5, ESR1, ETV6, F12, F13A1, F2, F3, F5, F7, FAS,
FCGR2A, FCGR3A, FCGR3B, FCN2, FLT3, FOXO1, FOXP3, FTO, G6PD, GABRA2, GABRB1, GAN, GATA1, GCH1, GGH, GJA4, GLRA1, GNB3, GP1BA, GP6, GPX1, GPX4, GSTA1, GSTM1, GSTP1,
GSTT1, HABP2, HFE, HIF1A, HLA-A, HLA-B, HLA-C, HLA-DPB1, HLA-DQA1, HLA-DQB1, HLA-DRB1, HLA-DRB3, HLA-DRB4, HLA-DRB5, HLA-E, HLA-G, HMGCR, HPSE, HSPA1A, HSPA1B, HSPA1L, HTR1A, HTR2A, HTR6, HTR7,
ICAM1, IDH1, IDH2, IFNA1, IFNG, IFNGR2, IFNL3, IL10, IL10RA, IL12B, IL12RB2, IL17A, IL1A, IL1B, IL1R1, IL1RN, IL2, IL21, IL23R, IL2RA, IL2RB, IL4, IL4R, IL6, IL6R,
IL7R, IMPDH1, IMPDH2, IRF1, IRF8, IRS1, ITGA2, ITGA2B, ITGB3, JAK2, KIR2DL1, KIR2DL2, KIR2DL3, KIR2DL4, KIR2DL5A, KIR2DP1, KIR2DS1, KIR2DS2, KIR2DS3, KIR2DS4, KIR2DS5, KIR3DL1, KIR3DL3, KIR3DS1, KIT,
KL, KMT2A, KRAS, LCT, LEP, LIPG, LPL, LTA, LTC4S, MAGI2, MAOA, MBL2, MC1R, MDM2, MEFV, MGMT, MIF, MIR182, MIR196A2, MIR27A, MMP12, MMP2, MMP3, MMP9, MPO,
MTHFR, MTRR, MYO9B, NAT2, NBN, NCF4, NEFM, NFKBIA, NOD2, NOS1, NOS2, NOS3, NOX3, NPM1, NQO1, NRAS, P2RY12, PARD3, PARP1, PAX4, PDGFB, PDGFRA, PDGFRB, PECAM1, PLAT,
PML, PROC, PRSS1, PRSS2, PRSS3, PSMB8, PSMB9, PTGDR, PTGS2, PTPN22, RAD50, RAD51, RFC1, RGS2, RUNX1, RUNX1T1, SCGB1A1, SELE, SELL, SERPINA1, SERPINA3, SERPINE1, SERPING1, SLC19A1, SLC6A2,
SLC6A3, SLC6A4, SMN1, SOD1, SOD2, SPINK1, ST2, SULT1A1, TAC1, TAP1, TAP2, TBXA2R, TET2, TFPI, TGFB1, TGFB2, TGFBR2, THBD, TLR1, TLR2, TLR3, TLR4, TLR5, TLR6, TLR7,
TLR9, TLX1, TNF, TNFRSF11A, TNFRSF11B, TNFRSF1A, TNFRSF1B, TNFSF11, TNFSF15, TP53, TPH1, TPMT, TRAF5, TYMS, UGT1A9, VCAM1, VDR, VEGFA, VWF, WRN, WT1, XPA, XPC, XRCC1, XRCC5,
ZNF429
